# regulation of postsynaptic cytosolic calcium ion concentration

Organism: Sus scrofa
Source: Gene Ontology annotations
Aspect: biological process
Evidence codes: IEA electronic annotation

Any process that regulates the concentration of calcium in the postsynaptic cytosol.

Genes annotated directly: involved in, IEA (4):
ATP2B2 GRID2IP ITPR1 WNT5A

Identifier: GO:0099566
Synonyms: regulation of postsynaptic cytosolic calcium levels
Parent terms: is a regulation of cytosolic calcium ion concentration
